Set: ST486 HAEMATOPOIETIC AND LYMPHOID TISSUE
Species: Homo sapiens
Database: Enrichr library Cancer Cell Line Encyclopedia
Set type: genes highly expressed in a cancer cell line relative to other lines
Resource: https://portals.broadinstitute.org/ccle/home

Genes (285):
SPRN, PSMA8, FCRL1, LOC100132618, WFDC12, MTNR1B, LOC100507506, XK, GJA8, HEY2, LOC100287558, LINC00309, DPH3P1, KCNN2, CCRL2, LOC100131691, ABHD12B, ZNF107, HMHB1, WDFY4, CEP19, LHPP, GOLGA7B, SSR4P1, ELAPOR1,
GCSAM, LINC00905, PPP1R2C, LOC100144597, DDX54, ATF5, OR10A3, OR52A1, ALOX5, PITPNM2, PPP2R3B, NAV2-AS4, CD79A, LOC653160, LOC100130705, LINC00324, IGKC, GNG7, LOC400680, BACH2, FAS-AS1, N4BP3, LOC645188, AMER1, CYP2C19,
PPP2R5C, BTK, LOC100505481, LOC100507501, LINC03122, WDR97, BFSP2, LOC100506268, SPIB, CLPS, LINC02912, LOC144817, HPS4, LOC100506051, C11orf42, LOC100507360, SPO11, LINC01565, CELF6, PHYHD1, TCF3, MAP3K19, LOC100507064, GPR183, CUX2,
ADARB1, C16orf95, LOC100505932, LOC339666, LRRK1, LOC100130331, LOC100507143, LOC100505606, AMELY, LOC100131283, UBQLN3, TNFRSF13B, TMCO5A, DNAJC5G, RAG2, LOC100628307, IL38, LOC400604, PVRIG, LOC150577, LOC100507250, RITA1, KCNA5, KATNAL2, TSGA10,
ACSF3, FAM217A, PRDM15, BLK, CIB3, LOC727869, KCNA3, SPATA45, TEX13A, LOC387723, SIT1, CLEC2D, TRABD, LOC100128191, LOC100506874, MYLK-AS1, TMEM225, GRM5, TTC23L, LOC400084, IFNA21, TLR7, LOC283914, TNFRSF17, OR5E1P,
REPIN1, OR12D3, PCBP1-AS1, ZC3H18, PLD4, LOC441025, LOC401442, LINC02873, REXO6P, LOC440117, LOC100506063, LOC100505918, NIBAN3, KDM4D, TAS2R50, TAAR3P, LOC100507111, FLJ38379, LOC339298, TCL1A, MS4A1, RFX5, LOC146513, GPR18, JCHAIN,
FAM47C, SLC23A1, TAF1L, GABRA6, GPER1, AHDC1, NEIL1, STPG4, ADGRF3, MTMR8, ZC3H12B, LOC286083, ZNF687, IGLL3P, BRWD1-AS1, CETP, LOC100507034, DTX1, H2BC13, MAP4K2, LOC730236, DOK3, MYBPH, LOC100507605, CASP14L,
ASB17, LOC100506216, LOC286370, TIPARP-AS1, HTR1E, PLEKHA8, CD38, LOC284551, ZNF252P-AS1, AFG3L1P, NME9, LOC283483, LOC100507389, TBC1D1, LRRC46, LOC100505811, FAM167A-AS1, CD79B, LRRC18, ZNF385B, HRH2, DKFZp451B082, LOC100506681, SPDYE1, MRPL9,
LOC728743, FLJ32955, PYHIN1, ABLIM2, LOC100505851, LOC100129620, IGHM, EXD1, RUBCNL, BEST3, LOC100506012, LOC100506999, NREP, CD80, LINC02907, OR2M4, TFDP2, IGLL1, LOC100505683, DBIL5P2, HLA-DPB1, KLRC4, NMBR, KRTAP9-4, LOC283856,
RGS13, RHOBTB2, CPO, CD72, UVRAG-DT, LOC100130357, SLC13A1, GTSE1-DT, ANKRD36BP2, SLC25A2, C1QTNF9, LOC100130458, LOC643355, LOC100506195, LOC100506415, RBMY3AP, TPPP2, OR5L2, LOC100507007, LOC100506974, CCT6B, GRAP, UNC13C, OPN5, MEIG1,
TTLL13, OR51B6, PATL2, HOXD12, PRR29, KCNV2, GUSBP11, LOC284688, LOC100507449, LOC100289509, RNF32, C7orf57, TAAR9, HLA-DRB6, VN1R10P, PYY2, DMRTC2, NRIP2, FRRS1L, PLAC8L1, LINC00163, VPREB3, LOC145845, SNX22, KLHL6,
GNAT2, DISC1, LINC00347, C9orf43, MLYCD, LOC100507468, PMCHL2, SPATA41, PNOC, KANSL1L
